embryonic/larval cervical connective
Drosophila melanogaster, FlyBase phenotype annotations (phenotypic class, or the anatomical structure affected)

Longitudinal connective of the embryonic/larval nervous system that forms the anterior continuation of several tracts of the ventral nerve cord into the brain after they anastomose in the subesophageal ganglion (Nassif et al., 1998; Hartenstein et al., 2015). It is composed of three tracts; the lateral, posterior and medial cervical tracts (Nassif et al., 1998; Hartenstein et al., 2015). Dorsally, after passing the foregut, it branches into the supraesophageal commissure and protocerebral connective (Nassif et al., 1998). The antennal nerve and the frontal connective branch off the cervical connective in the deutocerebrum (Nassif et al., 1998).

Identifier: FBbt:00001922
Synonyms: ccn; larval cervical connective
Parent terms: is a connective; part of larval central nervous system
Child terms with annotated genes: lateral cervical tract (2)

Genes whose perturbation gives this phenotype (2):
- Dr (Drop): Dr<Δ68> (embryonic stage 15) PMID:16929521
- Ptr (Patched-related): Ptr<23C> (embryonic stage) PMID:36081658

Further genes annotated to more specific terms (2):
- rho (rhomboid)
- Egfr (Epidermal growth factor receptor)
